Organism: Homo sapiens
Source: ChEA3 tissue library, lymphatic
Content: genes co-expressed with the factor in samples of this tissue

Co-expressed genes (300):
SLC7A11, PODXL2, EN2, DLL3, RAB3B, TMEM158, SH2D5, IFNE, MEIOB, IFNWP19, CYP4F60P, QSOX1, TRAM2, CD109, NQO1, MARCHF4, CCN2, APLN, TFPI2, SERPINE1, GAL, ANKRD63, KISS1, POPDC1, LRRC38,
POPDC3, FKBP1A, TXNRD1, UCHL1, RP11-79P5.3, KRT8P49, FNDC10, RP11-578F21.10, MESP2, SPOCD1, ECE1, C19orf81, HELZ2, XXBAC-BPG32J3.22, GBX2, DUSP5P1, RP11-270L13.1, NES, TNFSF18, NT5E, MMP1, RP11-989E6.13, GSTT2B, STC2, TAF7L,
ENG, SRXN1, MTND6P3, A3GALT2, VIM, COL13A1, AC009299.5, CCBE1, ESM1, PGF, RTN4, MYEOV, ABCA17P, RP11-564P9.1, FADS2, PLAT, SNX18P5, FADS1, NIBAN2, PYCR1, CTD-3162L10.5, NHLRC1, CSPG5, ANO4, RP11-708H21.1,
PVR, MATN3, FGF5, RAD21L1, TRIB3, LRRIQ1, AC234582.2, BCL2L2-PABPN1, TMEM59L, NEFH, HS3ST5, CLIC4, TMEM52, PNMA2, KRT8P18, RP11-1085N6.1, MCAM, CAPN2, GCLM, MRGPRX3, PLXNA2, NKAPL, KIAA1549L, CANT1, ZFR2,
PSMD4P1, AC002310.11, PLCB3, NTSR1, PFN3, HTR1D, NCR3LG1, IFIT3, RP11-443P15.2, FOXO1B, EHD4, TTC29, ARHGAP22, RP11-562I5.2, GPR156, LRFN4, ESX1, PPME1, KLHL35, RP1-290F12.3, RGS20, USP18, C14orf39, RGS4, ISG15,
PPP1R14B, RAC3, ULBP1, RP5-1121H13.1, HMGA1, RP11-546B8.3, NAV2, DKK1, BLZF1, SLC6A15, RGMB, PEAR1, ESAM, BNC1, ANKRD33, ADAM15, FNBP1L, DKK3, AARS1, AJUBA, RP11-80H5.5, IFNL4, RIN1, CCDC92B, GPX8,
EPHB2, GPR150, C11orf91, CST2, HSPA8P6, TMEM54, IL1RAPL1, EPN3, SQSTM1, HOXA11, PDPN, ACOT7, ANKRD13B, RHBDF1, UNC93B2, MORN4, VCL, CTC-550B14.1, RPS20P24, STEAP1, BTF3P10, RIGI, GPAA1P1, GCK, GPR176,
HMGA2, ACTG1P18, RP11-275I14.2, VDAC2P1, PSAT1, AGRN, EVC, RXFP3, ADGRG6, GTF2H2, GIPC1, FTH1P23, SLC16A8, WLS, SUSD5, PAK4, ROBO4, MTND4P6, ITPRID2, CD59, KCTD8, SSR3, TMEFF2, ATAD3A, AL135787.1,
NACAP6, XPOT, GOLM1, KRT18P11, ZNF560, ARHGAP42P2, EPRS1, TBC1D2, MAP1B, MYOF, TLCD1, CYP4F30P, GNA11, PKP3, HES2, OOEP, DIRAS3, PDGFB, ADAMTS7, JPT2, DUSP4, CPNE7, RCN3, NR0B1, ACLY,
IRX5, MAGEA3, GPRIN1, GAGE12F, GAGE12G, TPD52L2, SNX18P8, AC109829.1, FOXD4L5, PRSS23, LRRC8A, MAGEA12, RPL7AP31, VCY, VCY1B, CUL4B, RP11-20I6.1, MAGEA2, AC133551.1, RP11-137L10.5, TP53TG3F, ME1, PDE10A, MME, EIF4EBP1,
RP11-498E11.2, ADORA2B, ZNF519P3, PROCR, COPB1, FTLP1, CARS1P2, POLR3G, RNF224, ZNRF2P1, SP9, FJX1, IFIT1, AC142525.1, NF1P2, SEMA3F, KRT8P14, GPR158, IGHV1OR15-6, RPSAP52, C5orf24, LHX6, ZBED8, USP24P1, HSPA12B,
HTR2C, SLC12A2, STEAP2, RPS3AP23, ZBBX, SLC35E4, CDC42EP2, EFL1P2, LCE2A, ANXA2P1, RP11-603B24.2, RP11-810K23.9, TARS1, USP54, B3GALT6, ALX1, GTF2IP3, FKTN, PIERCE2, FOXA1, OR52E7P, FRMD6, MEX3D, CCDC70, FLNB

Transcription factor: IRX4 (iroquois homeobox 4)
